# postpartum depression

Organism: Danio rerio
Source: Alliance of Genome Resources disease annotations
Evidence codes: IEA electronic annotation

An endogenous depression that involves intense, sustained and sometimes disabling depression experienced by women after giving birth.

Associated genes (4):
- gabrd (gamma-aminobutyric acid type A receptor subunit delta): implicated via orthology, IEA based on Gabrd (Mmu)
- tph1a (tryptophan hydroxylase 1 (tryptophan 5-monooxygenase) a): implicated via orthology, IEA based on TPH1 (Hsa)
- il10 (interleukin 10): marker via orthology, IEA based on Il10 (Rno)
- tph1b (tryptophan hydroxylase 1b): implicated via orthology, IEA based on TPH1 (Hsa)

Identifier: DOID:9478
Synonyms: maternity blues; post natal depression; postnatal depression; post partum depression
Parent terms: is a melancholic depression; is a Puerperal Disorders
